19530251_suppinfo8
Homo sapiens, Harmonizome dataset GeneSigDB Published Gene Signatures

Study: PMID:19530251
Link: http://genesigdb.org/genesigdb/signaturedetail.jsp?signatureId=19530251_suppinfo8
Set type: PubMedID
Association: gene-PubMedID associations by PubMedID of publication reporting gene signature
Measurement: association by data aggregation

Genes (7):
- CCN2 (cellular communication network factor 2)
- LBH (LBH regulator of Wnt signaling pathway)
- MKRN2 (makorin ring finger protein 2)
- PLOD2 (procollagen-lysine,2-oxoglutarate 5-dioxygenase 2)
- TACC2 (transforming acidic coiled-coil containing protein 2)
- TPM2 (tropomyosin 2)
- TSPAN5 (tetraspanin 5)
